Gene set: Dubin-Johnson syndrome
Species: Homo sapiens
Database: Enrichr library Rare Diseases AutoRIF ARCHS4 Predictions
Set type: genes associated with a disease
Resource: https://amp.pharm.mssm.edu/geneshot/

Genes (200):
A1CF, AADAC, ABCB4, ABCG8, ACAA1, ACOT12, ACOX2, ACSM2A, ACSM2B, ACSM5, ADH1A, ADH1C, ADH4, ADH6, AFM, AGFG2, AGT, AGXT, AGXT2, AKR1C3, AKR1C4, ALB, ALDH4A1, AMBP, AMDHD1,
ANG, ANGPTL3, AOX1, APCS, APOA5, APOC1, APOC2, APOC3, APOC4-APOC2, APOH, ARG1, ASGR1, ASGR2, ASL, ATRN, BAAT, BHMT2, C1RL, C1S, C2, C3, C3P1, C4A, C4B, C4BPA,
C5, C6, C8A, C8B, C9, CERS2, CES1, CFB, CFH, CFHR2, CFHR3, CFHR4, CFHR5, CFI, CP, CPB2, CYP27A1, CYP2A6, CYP2C18, CYP2C8, CYP2C9, CYP2D6, CYP2E1, CYP4A11, CYP4A22,
CYP4F2, CYP8B1, DPYS, EHHADH, ENTPD5, EPHX1, F11, F12, F13B, F2, F5, F7, F9, FGA, FGB, FGG, FGL1, FMO3, FMO5, FTCD, FURIN, G6PC1, GCKR, GJB1, GLYCTK,
GYS2, H6PD, HABP2, HAO1, HAO2, HGD, HGFAC, HNF4A, HP, HPD, HPN, HPR, HPX, HRG, HSD17B6, IL13RA1, INHBC, ITIH1, ITIH2, ITIH3, ITIH4, KNG1, LAMP1, LRP5, MAT1A,
MBL2, MGAT4B, MLXIPL, MOGS, MST1, MST1P2, MTND4P20, NAGLU, NR1H4, NR1I2, NUCB1, OAF, ORM1, ORM2, OSGIN1, OTC, P4HB, PAH, PC, PCK2, PCYT2, PLG, PLGLB2, PLXNB2, PON1,
POR, PROC, PRODH2, RBP4, RP4-608O15.3, RP5-966M1.6, RRBP1, RXRA, SAA4, SDS, SEC16B, SELENOP, SERPINA1, SERPINA3, SERPINA4, SERPINA5, SERPINA7, SERPINC1, SERPIND1, SERPINF2, SLC22A1, SLC22A7, SLC25A47, SLC26A1, SLC27A2,
SLC28A1, SLC2A2, SLC38A10, SLC38A3, SLC39A14, SLC39A7, SLCO1B1, SQSTM1, STEAP3, TAT, TDO2, TF, TGOLN2, TMBIM1, TMEM63B, TMPRSS6, UGT1A3, UGT1A4, UGT1A9, UGT2B10, UGT2B4, UGT2B7, UROC1, VTN, ZDHHC5
